mantle zone of r7BM
Mus musculus (genes given as human orthologs), Harmonizome dataset Allen Brain Atlas Adult Mouse Brain Tissue Gene Expression Profiles

Set type: tissue
Association: gene-tissue associations by differential expression of gene across tissues
Measurement: gene expression by in situ hybridization

High expression (730):
NUP62, TMEM41B, OR13A1, DNAJC5B, ADAMTS10, PPP1R14B, ISCU, OR10J5, UBQLN3, TIMM10, ZNF639, MAP1LC3A, NDUFA2, TMPRSS7, OFD1, KISS1, KCNJ8, TMEM54, WDR45, GIGYF2, TMX2, TAAR6, POT1, SLC50A1, RNF151,
POP7, MUC20, EHMT1, OR2T6, PDCL3, NHLRC2, ATP5MF, PCNX3, FIG4, PCDHGA2, HMMR, FGGY, MAP1LC3B, TUT4, ZNF341, HOXD10, BAP1, IRAK1BP1, TMEM170A, VAPB, DPH7, XPNPEP2, GGCT, VSTM4, AURKA,
TSHZ2, FTSJ3, ALG2, PSMA8, ACAD8, LY86, LYSMD3, SLC6A18, TRAF3, HOXA4, MLLT11, CLIC5, COA3, ATP5MC3, ALG1, BTD, MSTO1, AVL9, ESD, PNPO, MUS81, UTP3, PHB2, CAMSAP3, FADS3,
CLYBL, SGPP1, ZNF462, TUBA3E, ACADS, RNF7, SLC38A5, MPP4, PYCR2, EMP2, ZC2HC1C, NDUFA8, GABRA6, OR51D1, LRMDA, EXOG, DNASE1, ANGPTL1, MRPL13, PDSS2, FAM135A, LETM1, TMCO1, CATSPERD, PARN,
C8orf74, BABAM1, NOP10, SLC71A1, PDCD6, GTF3A, MBTPS2, DYNC1LI2, GSR, LONP2, AWAT1, SPATA33, ZCWPW1, ATP5MJ, IPO4, PKDREJ, ZNF32, SNCG, H1-8, ATP8A2, PLEKHM1, MCM6, DDX1, STX19, CLTC,
PSMD5, EPS15L1, IKBIP, CCDC61, SNX22, ANTKMT, FDPS, SLC10A5, FBXW8, CSTB, PASK, DCAF4, RNF166, LRP2BP, TEFM, VWA5B1, PSMD14, EMD, DSC2, OASL, APEH, TMEM17, PIP4P2, METTL21C, EIF3D,
MOCS2, ARTN, ARHGAP28, CIB2, MYDGF, MRPL46, SHOX2, TIGAR, TMEM135, FRRS1, GUCY1A2, EGF, C1QL4, THTPA, SEMA4F, HSP90AB1, TUFM, DTD1, TMEM169, NCOA4, FHIT, MCOLN1, TSPYL5, EIF2AK1, GPR45,
PSMD12, SNRPD2, COPS5, METTL26, TSSC4, SUDS3, HSPA9, XCL1, LPIN1, MIX23, WDR1, LSM14B, ELP3, MYL12B, POLDIP2, MGST2, SPON2, OTOS, CHP1, ACOT8, SFN, SRD5A3, RUNX1, ITPRIP, SACK1H,
SLC6A19, THUMPD2, GNGT1, PALB2, CHURC1, EMILIN3, ANKRD28, DYNLT3, HCRTR2, ATRAID, TIMM22, FAU, FRS3, MANEA, P4HTM, GREM2, B3GNT8, MYH7, CDKN2B, PNPLA7, SNRNP35, PDGFRL, KRTAP15-1, SMAP2, CCDC25,
MEPE, AGPAT3, ANKRD55, FOLR2, MSMO1, HSPD1, TRMT112, NOX1, PRR9, NEDD1, FOXI1, HLX, TRAPPC4, SDHB, SGSM3, GPR37, MAGEE1, DYTN, SNRPN, UPK1B, OR2C1, TAS2R7, GNPNAT1, SERPINA11, IFNGR1,
RUFY4, ZC3H12C, AICDA, PRSS56, BPNT2, UPF3B, LAX1, CCDC177, C9orf85, FARSB, PRODH2, KCNG2, NUDT12, DNPEP, GUK1, TMEM273, ZC3H6, TMC1, GPR82, DGKE, APLP2, FUT4, PARPBP, PDE6D, ADAMTSL2,
RNF115, CUL5, PI4K2A, ANKRD35, SPOPL, ADIPOR2, MMAA, ETNK2, NFAM1, UBE3C, COX7B, DNAJB7, ZC2HC1A, ARHGDIG, IRF7, GYG1, IHO1, PAQR8, TOPBP1, GATAD1, DENND5A, CXCR1, ABCC2, COPB2, LMX1B,
PNRC1, MAP3K20, SLCO6A1, CIMAP1D, SLCO3A1, CABYR, CKAP2L, SGCD, GORASP2, LNPK, MICOS10, RFX6, ELAVL2, CCDC124, JKAMP, COG4, ACKR4, ZNF438, SH2D7, SFRP4, DAD1, PRDM14, PPIL1, RCC2, SELENOT,
DYNC1I1, VPREB3, POF1B, PTPN18, BDKRB2, ELF4, MAP2K7, CCDC54, FBXO28, KLHDC8A, M6PR, CERT1, COPS6, ALX1, MRPL4, GBX2, PSMA7, BAZ2B, EIF1B, SMG6, ZFHX4, OR4Q3, ELOVL1, CCNDBP1, ACAT2,
LDLR, MFSD12, EMC9, RRAGC, KLHL15, GFRAL, PI4K2B, SPATC1L, TNNI3K, ALOX5, PSMA6, GTSE1, CPSF2, PKLR, PADI1, ATP6V1A, TMF1, ENKUR, SLC2A4, MOK, PLXNA3, OTOP1, EMB, UGCG, SLC25A31,
VPS26B, NR0B2, CCDC127, KCNA2, AP1G1, NUPR2, LYG2, ACSL1, CHLSN, KIF13B, GCNT3, PHLPP2, TRIM55, PLCL1, MYBPHL, UMODL1, CLCN6, DAP3, UBA3, EIF3F, STARD10, PTDSS1, EPRS1, MAN1B1, WRNIP1,
HPS3, GJA8, TAS2R4, MOS, PLBD2, EXTL2, TCEAL7, HAPLN2, MMP15, ATP5PB, MTRFR, OR52D1, TMEM185A, BCL2L1, ZNF397, ZFP3, EXOC5, NT5C, POLR2B, RCBTB2, AOC2, NANOG, MPHOSPH8, YWHAH, SNX6,
UBE2V2, NKIRAS1, LONP1, SMPDL3A, ATP9B, DNAL1, C2CD4C, TIMD4, PIGT, PAM16, NDUFAF2, GNG11, VDAC1, ACTB, GHDC, ATP6V1E1, CRH, NDUFS8, DENND3, DPYSL4, COX6B1, GAB3, SNX19, WNT7A, TVP23A,
ABRAXAS2, FGFR2, ZDHHC21, SCTR, MROH1, TAS2R41, ERVFRD-1, SC5D, PIF1, ZNF567, TAF11, AQP5, ZFP2, DRG2, PAPLN, WARS1, BMPR2, PSME2, SLC25A17, MYOM3, TRAF5, NME5, ABCC5, SNX5, NAA60,
ZNRD2, MTREX, CARMIL2, ABHD10, PSMB2, TRAPPC5, CXCL3, LOC101929469, SIGLEC8, SORD, SUOX, UFC1, PANK4, LPAR3, PRMT7, WDR18, SEPTIN7, PON3, SLA, MTHFR, CTRL, GRAMD2B, MAPK12, EDIL3, KLF8,
SYDE2, APC2, KIF1A, NSUN6, BIN3, CLASP1, SELENOI, CCNH, SAMD15, PSMB7, TRAPPC8, NIPA1, VSNL1, RIT2, SACM1L, FSHR, GADD45A, OR10C1, NPHP4, KXD1, HAX1, ITGA11, CAPZA1, USO1, GFRA3,
MYRFL, F7, USP49, KCNA3, CD164, ADGRF4, SUCLG1, TMEM255B, PHB1, UBXN11, TPT1, SEC24C, CNTLN, ANO2, ARMC10, DNAH14, APCS, SEPTIN4, NEURL4, VAC14, GMPS, BEX3, PLK1, COPRS, PIN4,
OLIG3, GPR139, COX16, SULT4A1, ADAMTS6, PSMA5, KANSL2, LRRC8A, IRAK3, IGF1, CYB5B, PLK3, ADCY3, MRPL19, OCIAD1, SRPRB, BIVM, BSCL2, LRRC27, MTOR, SCNN1G, CASP8AP2, PUS3, SLC22A23, TSSK3,
SQLE, PHF20, SLC51A, MRPL39, MAST4, COPS3, MCF2, NACA, TMEM50A, TCFL5, OSR2, ATG12, BTNL9, ACP6, RAB29, MAFG, CNMD, TIGD4, HMOX1, ZNF217, ADAM23, MAB21L2, ARID1A, ZFX, SMU1,
DCTN4, LGR5, STAU2, CRTAC1, AMPD3, NHS, EVA1B, MARCHF5, AQP9, ERMP1, TRAPPC3L, PPIP5K2, MMEL1, HECW1, YAE1, FDFT1, YARS1, ARMCX5, PSENEN, NFKBIE, RAB20, SLC5A1, C10orf88, C1QTNF9B, IMMP2L,
MSH6, LDHD, GPRIN2, ACACA, GYS1, ATP7A, MRPS18A, TCP11L1, HEYL, CMTM4, RAB9A, ATXN7L3, IMPG1, HMGB4, TMEM250, VEPH1, ASAH2, MCM2, METAP1, DALRD3, PLA2G12A, PAG1, SPATS1, VDAC3, PRRG4,
ATP6V0A1, YPEL5, PRPSAP1, HPS1, TRMT10B, RASSF2, SIK3, CYP51A1, ARHGAP42, SMIM12, ZBTB33, CD300LG, AURKB, GABPB2, MRPS28, PLA1A, SLC6A15, GAS2L1, PGRMC2, FKTN, COA4, RGS1, PPP2R2B, VAPA, CAPZA3,
WNT2B, LEPROT, RPS28, PRDM2, PPP1R27, GJB1, FZR1, SCN10A, FBLN7, ONECUT2, CDCA4, PAPSS2, TMPRSS11F, PPCS, FIGNL1, ISOC1, WDR7, FAM170B, ZNF208, DCAF8, EIF4EBP3, FBXO27, SGO2, TAF13, ALLC,
TPH2, OR2B11, MUM1, APLP1, IER3IP1, RFC3, NEFL, MRPL32, FGF19, FAM170A, CDC42BPG, AIF1, BRCA2, REPS1, KCNC4, DNTTIP2, KLF7, CSNK1G2, RAP2C, RUSC2, MDC1, DBX2, IK, HINT2, SEMA3B,
ACLY, ENDOD1, IDE, IL17RC, EDEM1

Low expression (686):
SRSF11, RAI2, RAB17, FOSB, TES, FANCD2, MOXD1, PLAT, CHRNG, ARHGAP45, IL18R1, LOC646862, CDC40, RSF1, FGFBP1, THBS1, RAPGEFL1, AGPAT1, CLIC3, HTRA4, ARHGDIB, PGLS, WIPI1, CIC, KCNIP3,
MRC1, ST8SIA2, RFC2, NME6, NARF, ENG, CCNB3, EMSY, U2AF2, XRCC1, PIGA, SMARCAD1, TP53I11, PELP1, CD2, HIPK1, MTG2, IQGAP3, TRMT10C, CERS6, IL31RA, DLGAP5, SCN5A, POFUT3, RNFT1,
DCHS1, SSC5D, ZMAT1, PLA2G2F, PALLD, CPPED1, CDHR5, SIX2, SOX14, ANKRD26, NHERF1, SPMIP10, CDX1, ZNF275, UNC13B, DRD3, CD37, THEM5, PRM3, CXCR3, CSN3, MPIG6B, MEF2A, ZC3H12D, COL23A1,
HTRA3, KCNJ9, TMEM86A, SUGP2, RAD54L2, DTX4, PLA2G3, NEUROD2, HEBP1, DMRT1, INTS13, CELF3, CBX4, TMIE, TPD52L3, ZC3H12A, SMARCE1, CLDN19, ANKRD53, TMEM150A, CTPS2, WDR82, PAQR3, USP30, CHRND,
SPMIP5, MEF2D, ZFAND3, HP, C1QA, SYT5, ARMCX3, SLC23A1, SUSD5, ESPNL, MAK16, RTBDN, SYS1, C1RL, NUP107, HVCN1, MAD2L2, NAT14, OCEL1, SMTNL1, TCF4, RFX4, HS2ST1, NECAP2, DIMT1,
TBCCD1, LSM11, OLR1, MICAL2, FAM32A, SIGLEC10, PPP1R3C, TNFRSF1A, LGALS3, SLC30A2, C16orf46, ANGEL1, ZGPAT, PDXP, ACOT9, GFRA2, EIF4EBP1, MAZ, SERPINE1, SLC3A1, WNT10A, CDKN1B, PROM2, CPT1B, PRSS16,
CTDNEP1, LRRC2, RSL24D1, ORC1, ARAF, MB21D2, DNAJB5, H2AZ2, EMILIN1, ZCCHC24, PSMB8, TAS2R14, SEC14L2, IGFBP5, EEPD1, BAZ1B, LTBP4, ZNF445, ACE2, RBM12, POLR2D, FMOD, DDX18, SIGLEC1, MAPK7,
S100A8, TRIL, RAP2B, HNRNPDL, MRPL53, ANKRD45, TRIM60, INTS14, ALG8, ETV2, STK11, EPS8L1, CCDC33, NT5E, SLC39A4, PAX1, SYT14, NUP35, CITED2, GAS7, PCDHGA9, WFDC2, ZNF335, TDRD6, SEC22A,
LYSMD4, PDE7B, REV1, AGXT, CASZ1, MSC, MPP2, SEMA3F, MTCL1, CTU1, MORN4, CHP2, RFC5, PPP1R17, CTXN1, ISM1, ARL13B, STK32B, ERRFI1, EXD2, CNNM4, SYT6, IFRD1, KRT39, PDLIM5,
RGL2, IL2RA, CABP5, LRRC32, EGR1, KALRN, PLAU, OR1N2, CARF, LITAF, MMP13, B9D1, PHC3, ANKLE2, PLEC, NR4A3, FTSJ1, ABHD13, PLCH2, SPATA46, MED30, PABPC5, GRM8, PTPRB, ACOT2,
C1QC, KY, PCED1B, LILRA5, MMD, SLC19A3, QRFPR, MYOG, C9orf78, AGBL5, GLOD4, YBX3, ZNF436, CCDC159, TARDBP, GFI1, GATD1, SLC7A11, CLEC7A, CIDEA, KCTD2, RNF25, RNF141, TEX13A, MAIP1,
PIGS, PCDH20, DTX2, CSPG4, DNMT3L, TAGAP, FBXL8, RAB33A, CHTF8, TAL2, WDR45B, KIF24, NR1I2, HOXA10, SMIM24, GPR63, FHIP1B, POGK, MINDY2, SSTR4, CYP27B1, IL25, CTSE, CTDSPL2, NYX,
TPK1, PRSS46P, CDK5R2, PRDM1, PSMC3IP, CYSRT1, SPATA19, NEIL3, METTL25B, CIB4, ANPEP, SIRT7, DOCK2, SULT6B1, TIAM2, NCEH1, ZP2, NCAN, TIA1, NKAPL, MINDY4, ARFGAP1, BCAP29, SERPINF2, SLC16A11,
SHISA7, USP27X, CENPE, ZGRF1, NFE2, SUGCT, SLC12A9, EP300, MNT, CDK7, FAM20A, RCN3, LINGO3, OR56A4, CARD6, HLA-A, TWSG1, ITM2A, FBXL20, PLPP6, MLPH, DCLK1, RBM8A, ZMIZ1, ANKRD27,
FZD7, SAXO6, CENPN, NEU3, GTF2A1L, CD151, DGKH, IL23A, SETD3, PER2, CDC42BPA, GAPDHS, SNX18, EYA3, NCF1, PRKCQ, MAGI2, KCTD11, PREX1, NTN1, CELF2, PITPNM2, MAPKAPK5, JPH2, VWA2,
EFNA2, MRPL38, SVEP1, OR13C8, PIK3R6, E2F7, SYNGAP1, DOCK6, CNPPD1, TRIM40, TWF1, MICOS13, GFY, GDF6, MLIP, NGEF, SDC3, CASP3, PRKG1, MED25, ATXN1, SPC24, SRRM4, ASRGL1, DNAJB8,
GLI3, PLXND1, PRKCG, TAF6L, WWTR1, PTPN13, PARP8, TOE1, NGF, CDNF, MIB2, STAMBP, RSPH6A, CBFA2T3, TIMP3, FLOT1, CNKSR3, GRIN2B, ST3GAL2, LRRC56, LRRC39, AGAP2, FCMR, HENMT1, FLNC,
FAM47A, SIKE1, CD200R1L, SERTM1, MOB1A, SIGLECL1, CWC27, ZDHHC6, C7, TBX19, LRRD1, PPDPF, SPRY2, MALT1, URI1, UGT3A1, SMYD5, BICDL2, XYLB, ARK2C, SYT1, CAPG, CHDH, COL4A1, GPR33,
CLEC4M, KLHL40, SCAI, IRF2BP1, EIF2AK4, IKZF3, AGBL3, CDH26, SLC25A45, DDX41, MPRIP, MST1R, DYNLRB2, SLC25A23, CCDC60, MARK3, HDGFL3, SHISA4, ANKS1B, EOMES, PCDHGB5, B2M, MATR3, PIWIL1, FBH1,
PDK1, CADM1, ICOS, MCMDC2, JPH4, SLC2A8, ARHGAP29, KCNK16, CDKL3, ZCCHC7, SACK1A, MIMS2, LRRC26, USP44, LALBA, TMEM121B, DNASE2B, ZBTB5, ACSS1, MBOAT2, SERPINA9, MORC1, HYCC2, CD68, C9orf152,
LACTB2, C11orf68, PDIA2, FBXO4, ZBTB34, MRTFB, MPP3, FAM133B, USP12, CDIN1, LRRC66, CHL1, CFAP126, GPR162, CDX4, STXBP5, ZC3H18, TASOR, EN2, CHST4, ITK, PCED1A, ECHDC1, PRKAG3, NCK1,
CCDC68, GATB, SEZ6L, CIDEC, AEBP2, POLA2, SSH1, KCTD13, SPRR3, PROS1, ABHD16B, POLG2, SLC25A21, PHF3, GPR21, GLTPD2, GPR39, HNRNPM, LHFPL4, GGA1, ARHGAP23, ELAPOR1, CENPC, CMKLR1, METTL2A,
RLN3, DAPP1, ZNF281, DDO, GAPT, TTYH1, PHC1, FZD3, WDR83, POMGNT1, ICAM2, MYNN, HOXC10, NSL1, SELENOO, MCCC2, LRIT1, RGS9, TAF1C, KCNK18, PDYN, MAN2A2, RO60, NEUROG3, ELK4,
NXT1, BMPR1A, WDR41, TCN2, DEPDC1, ARG2, LONRF3, MED16, ABCE1, FAM131A, MOSPD2, MPV17L2, CTCF, ZNF777, MTA2, MRI1, OPTC, CAPN10, CENPH, LCN2, KIAA0232, CAP2, BANP, CDK5R1, BST1,
TIPE2, SOBP, RNF126, BCLAF1, ITM2C, ALPK1, CHRNA10, IL10, ARSJ, STX3, DMRTC2, PCDHGB4, FERD3L, MATCAP1, IRX3, XPO1, RAC1, DCLRE1A, PHF14, C1QTNF4, SCAMP2, DUSP29, PLPPR4, WBP11, LUZP2,
EYA1, PAX6, H2BW2, SASH1, ZMYND10, PSORS1C2, DENND1C, PIWIL2, HLTF, BKGD, CYP4A22, CNOT2, TRIM17, AGER, CACNA1D, DLG4, SEBOX, NRM, SPON1, TET3, KCNS2, FRMD8, PTPN9, SPTBN4, BRWD3,
FEZF2, PXMP2, ALX4, SPPL2C, PTPN23, OSBPL11, GPR137C, ZNF518B, TMEM167B, CFAP90, IFNA4, CIMIP5, CCR9, MYSM1, NNAT, SSTR1, STXBP4, NTN3, MOV10, CD38, BBIP1, PARP6, CXCL17, NPL, GLRA3,
NPEPPS, EPHB3, TROAP, VEGFA, USP2, KCNV1, ENPP1, PARP2, TUBGCP2, MXD4, TACC3
